# osteogenesis imperfecta type 3

Organism: Mus musculus
Source: Rat Genome Database disease ontology annotations
Evidence codes: IAGP association of genotype and phenotype; ISO sequence orthology

An osteogenesis imperfecta that is characterized by progressive limb and spinal deformity and normal sclerae and has material basis in mutations in the COL1A1 gene on chromosome 17q21.33 or the COL1A2 gene on chromosome 7q21.3.

Genes annotated directly (10):
- Col5a2 (collagen, type V, alpha 2): ISO from ClinVar PMID:25741868
- P3h1 (prolyl 3-hydroxylase 1): ISO from ClinVar PMID:22615817
- Wnt1 (WNT family member 1): ISO from ClinVar PMID:25741868
- Bmp1 (bone morphogenetic protein 1): ISO from ClinVar PMID:25741868
- Col1a1 (collagen, type I, alpha 1): IAGP from MouseDO; ISO from CTD; ISO from OMIM; 1 more
- Fkbp10 (FK506 binding protein 10): ISO from ClinVar PMID:25741868
- Serpinf1 (serine (or cysteine) peptidase inhibitor, clade F, member 1): ISO from ClinVar PMID:25741868
- Col11a1 (collagen, type XI, alpha 1): ISO from ClinVar PMID:25741868
- Smpd3 (sphingomyelin phosphodiesterase 3, neutral): IAGP from MouseDO
- Col1a2 (collagen, type I, alpha 2): IAGP from MouseDO; ISO from CTD; ISO from OMIM; 1 more

Identifier: DOID:0110339
Synonyms: OI3; OI, type III; osteogenesis imperfecta type III
Parent terms: is a autosomal dominant disease; is a osteogenesis imperfecta
